Compound: PD181847
Species: Homo sapiens
Database: Probes & Drugs

Targets (5):
- CA1 (carbonic anhydrase 1): biochemical pActivity 5.02
- CA12 (carbonic anhydrase 12): biochemical pActivity 7.8
- CA14 (carbonic anhydrase 14): biochemical pActivity 6.85
- CA2 (carbonic anhydrase 2): biochemical pActivity 6.88
- CA9 (carbonic anhydrase 9): biochemical pActivity 7.93
